Organism: Candida albicans SC5314
Source: Gene Ontology annotations
Aspect: biological process
Evidence codes: IBA biological aspect of ancestor; IGI genetic interaction

Genes annotated directly (1):
- CRM1 (exportin): acts upstream of or within, IGI with SGD:S000003450 PMID:10790690

Genes annotated directly: involved in, IBA (5):
CAALFM_C107690CA, CAALFM_C205530CA, CAALFM_C504960WA, CAALFM_C505460CA, KIC1

GO term: protein export from nucleus
The directed movement of a protein from the nucleus into the cytoplasm.
Identifier: GO:0006611
Synonyms: protein export from cell nucleus; protein export out of nucleus; protein transport from nucleus to cytoplasm; protein-nucleus export
Parent terms: is a intracellular protein transport; is a nuclear export
